unc-62 (Homeobox protein unc-62)
Caenorhabditis elegans, ChIP-Atlas target genes

Method: ChIP-seq peaks within 1 kb of the transcription start site, averaged over public experiments; at most 1,000 genes are listed

Genes ranked by mean peak score (1000):
Y57G11C.8, frm-5.2, C55C3.8, C26H9A.3, Y80D4G.2, F39E9.14, clec-9, srv-21, Y62E10A.3, srz-32, sre-47, trf-2, Y57G11C.1130, clc-23, egas-1, K08D8.6, K08D8.1, srt-28, C24B9.3, ceh-20, srh-246, C43G2.3, Y71A12B.12, Y71F9AR.2, cdc-48.1,
clec-47, unc-62, rpl-3, tlp-1, ugt-24, C49A9.6, ZK1053.2, casc-3, rgs-8.2, tasp-1, rnf-113, K01G5.10, Y8A9A.2, rpl-15, K11H12.8, K11H12.1, Y51B9A.5, Y47H10A.4, vps-32.1, icd-1, C56C10.7, T13G4.4, fbxa-75, C47A4.1, spcs-3,
K12H4.5, K12H4.3, puf-9, atat-2, C53C11.4, sir-2.2, rpl-35, Y43F8B.2, msp-78, Y18D10A.4, atgp-1, epn-1, rgs-8.1, scpl-3, his-37, C50F4.6, unc-76, ceh-13, ZK1248.17, H41C03.3, tag-340, nhl-2, C18G1.1, srw-82, panl-2,
cka-2, nhr-35, txt-14, tyr-5, C02D5.2, C05D9.7, acr-12, snf-7, srd-43, ost-1, K08E7.8, ftt-2, vps-25, Y1A5A.1, C36E8.6, F45H10.5, sec-61.G, F32D8.13, rpl-18A, Y17G9B.5, lgc-26, C03B1.10, snf-11, mrck-1, ska-3,
rps-12, cepr-104.1, Y62H9A.7, str-52, srbc-20, rpl-12, lin-54, E01G4.3, ugt-50, lin-36, elk-2, C06A1.6, mmad-1, Y76A2B.4, serp-1.1, cox-5A, rpl-11.2, ept-1, fasn-1, egg-5, asp-19, pptr-2, let-2, adm-2, cyc-2.1,
F09C8.2, sdz-19, rnst-2, C25A6.1, npr-5, nlp-70, igcm-4, pqn-51, hsp-1, K11D12.14, sms-2, sgn-1, egl-44, F56C9.10, tag-278, R151.1, drap-1, eat-16, F44E5.4, miz-1, sgt-1, btbd-10, rpl-23A.2, C34B7.1, set-16,
drr-2, lmn-1, twf-2, mog-4, unc-115, let-526, ins-39, Y105C5A.1, spc-1, pzls-1, nhl-3, iff-2, F54C9.14, C04F12.7, Y97E10AR.1, F33E2.4, hsp-90, C47E8.4, C47E8.11, set-21, rpl-7A, tba-1, cox-5B, eelo-2, mys-1,
VC5.2, unc-112, ins-13, tos-1, C12D12.3, Y53G8AM.2, lin-28, EEED8.15, spe-17, F48G7.4, rps-3A, ifet-1, mig-5, lgg-2, cct-1, unc-16, ubxn-3, ZK1098.12, F32B5.7, efa-6, srbc-3, noca-1, dhs-17, rfc-4, eef-1A.1,
rps-20, ekl-4, F28C10.3, dim-1, K08F11.1, ergi-3, hst-3.1, F40H3.3, spig-17, aagr-3, F17E5.2, mtm-3, lin-66, hmg-1.2, arr-1, F48C1.3, C04A11.5, algn-10, lrk-1, cpg-4, R13A5.7, nhr-1, F53C11.5, unc-14, picc-1,
clec-223, mif-4, ipla-6, bet-2, sre-23, M163.1, rpn-3, hsp-110, T26A8.4, pdtf-1, B0284.3, lec-1, spk-1, let-70, klc-1, atp-3, atg-7, F27C1.2, B0464.9, rpl-14, nurf-1, abts-1, lin-17, tni-1, dpy-23,
tatn-1, lsm-6, hlb-1, nhr-119, Y23H5B.3, vha-8, cdk-14, C17H12.2, lec-3, frm-7, F55C5.17, cox-6B, nduc-2, Y71H2AM.20, his-65, his-57, his-48, his-47, upb-1, strl-1, EEED8.2, nlp-4, hsp-3, F59C6.18, F32D8.7,
C15H9.5, zoo-1, ZC506.1, his-44, his-43, his-16, his-15, his-12, his-11, scc-1, rpn-5, pde-4, chst-1, C41C4.9, mig-38, F40F11.3, his-32, his-31, rig-6, F48F7.5, rps-19, hsr-9, wwp-1, icd-2, mlcd-1,
chd-7, syd-2, cbp-1, sec-15, C28G1.2, vab-2, malt-1, his-68, his-67, ceh-38, alg-5, F54F2.6, mup-2, tub-2, egl-27, csp-2, Y71G12A.5, C18B2.4, pacs-1, mps-2, T09B4.3, siah-1, set-20, clec-196, fmo-2,
cnk-1, cfim-2, hil-7, ceh-34, kola-3, unc-119, mpk-2, vha-12, pry-1, Y61B8B.3, sav-1, klp-6, madd-2, lin-59, syf-2, his-66, his-58, cyp-31A2, K04G7.1, F58D5.5, seip-1, rcat-1, pat-10, F31A3.5, C46H11.6,
unc-60, F53E2.2, tceb-3, fzr-1, gskl-1, otub-2, bckd-1A, Y53G8AM.8, C09G9.1, ttyh-1, fkb-3, etr-1, C13F10.1, ttr-29, F07H5.13, tbc-6, F13C5.2, eef-2, clsp-1, hsp-12.3, F38E11.9, pxd-1, mans-3, phkb-1, egl-30,
pir-2, C53H9.4, unc-73, lron-15, fbxa-221, cye-1, ccb-1, sftd-3, pqn-15, cal-2, plag-15, M05B5.3, cmk-1, tmem-184, ten-1, scd-1, nucb-1, hgap-1, bgal-1, cdk-7, tmed-10, fdgt-2, zip-2, cls-2, R107.5,
wdr-23, ttc-4, cdc-14, C17G10.13, C17G10.1, tbck-1, rme-4, ntl-2.1, fbxb-88, T28B8.1, T02E1.2, K06H7.2, snr-4, jun-1, hlh-1, C16D2.1, C05B5.12, rab-14, nipi-3, lev-8, gei-4, frm-3, coel-1, ahr-1, srh-70,
srgp-1, pyk-1, mob-2, ceh-99, calu-1, T07E3.4, kvs-5, his-62, his-61, gmap-1, unc-58, sup-9, nspf-1, fbxb-58, epg-7, efhd-1, Y57G11C.22, dnbp-1, M02D8.3, nhr-32, dsh-1, EGAP2.2, sex-1, rpl-35A, farl-11,
ttn-1, oac-12, ncs-3, lin-18, his-6, his-5, K10C3.4, F21C10.10, trap-2, tbx-9, rsp-6, ppm-2, ile-2, W09C5.12, C33H5.13, C29F7.3, srh-2, pfd-1, pab-2, lgg-1, F01G4.6, tnt-2, dnj-20, lron-8, hog-1,
bris-1, pqn-39, fbxl-2, unc-82, unc-23, zipt-11, set-4, rpa-4, ntl-11, casy-1, asb-2, M04B2.7, C46G7.2, C09E7.4, B0353.1, nhr-49, irld-1, cwn-1, swsn-7, crt-1, atx-2, T10B10.4, ecps-1, snf-1, pde-2,
sol-1, rps-28, rps-10, plrg-1, mlp-1, emc-5, acdh-9, abts-3, Y41D4B.4, M02F4.2, K11D9.3, F28A10.13, tmem-39, nuaf-6, prp-19, emb-1, K10D2.5, klp-11, gcy-33, Y105C5A.1272, Y105C5A.1268, F57G12.1, cpr-9, F20C5.11, T10G3.1,
dsh-2, ccch-1, tsp-17, Y19D10A.8, F56A4.10, fbxl-4, T03F1.6, K08E4.3, K08E4.2, mstr-1, ttc-7, tmd-2, rps-15, rpb-11, mfsd-10, ets-5, ddp-1, cct-8, ZC443.3, ZC443.2, Y55F3AR.2, W01G7.4, F36A2.9, F10D7.3, F02E9.5,
C08D8.7, C02B8.6, nhr-48, cebp-1, F26A3.4, vrp-1, twk-5, glit-1, dnj-14, Y54G2A.28, T23G4.2, T23G4.127, F32D1.3, wapl-1, htz-1, gsa-1, haf-9, alg-2, Y57G11C.5, gldi-8, eat-17, his-50, his-49, his-28, his-27,
K06C4.1, F07B7.8, rps-4, haf-2, del-10, Y43B11AR.3, vps-60, rpl-37A, phf-34, mut-16, isp-1, islo-1, his-9, his-26, his-25, his-14, his-13, his-10, fce-2, egl-17, bop-1, T27A8.7, F48F5.8, F41E6.15, F37A8.1,
tag-30, let-92, ech-2, dkf-2, col-181, W06H8.6, rab-5, nmat-2, mdl-1, dpy-22, unc-18, grk-1, cey-1, F19C6.2, dip-2, F20D6.10, lact-4, T27F7.12, M05D6.5, epg-9, vig-1, tre-1, tra-3, tag-65, sco-1,
nrde-2, mcrs-1, kgb-1, dld-1, dad-1, ccz-1, atp-1, atad-3, T14B4.8, T07A9.12, nspg-9, F40F8.5, C01F1.6, rml-4, mig-10, mdt-26, ift-43, fut-3, cal-1, C34C12.8, R11.4, zip-9, wts-1, lim-9, gpb-1,
T20F10.2, F44E5.17, F17C11.26, yop-1, mnk-1, his-18, his-17, frpr-13, F09A5.3, tag-131, sma-9, csnk-1, cgh-1, T13H5.1, T13C5.6, C14F11.7, C07H6.9, C04A2.15, T24B8.3, F56H9.2, rpl-10a, rga-1, nprt-1, kin-29, aars-1,
Y71F9AL.9, R07E3.6, C18B12.4, ubc-25, rsp-4, rpm-1, pde-6, ndx-6, Y95B8A.6, ogt-1, madd-3, ears-2, uncp-18, rpn-9, hlh-11, T06D8.9, F53C3.6, mob-3, vha-1, sqv-3, unc-108, rpy-1, anmt-3, M03F4.4, W02B3.3,
unc-27, sdc-2, mrps-28, mca-1, lin-9, lect-2, hecw-1, cst-1, clec-115, F28H6.7, elmd-1, C49A1.10, enee-1, gln-3, B0410.3, tcl-2, rsu-1, F08G2.5, F59B2.8, ztf-7, lin-23, crh-2, F55A11.6, hlh-30, his-54,
his-53, his-52, his-51, his-22, his-21, his-20, his-19, dhhc-3, unc-40, suca-1, srsx-38, sld-2, npp-7, larp-5, eef-1G, ctf-4, vha-14, twk-43, ttr-16, srr-10, ret-1, pdl-1, npl-4.2, npl-4.1, nhr-57,
nhr-40, eif-3.L, clic-1, Y87G2A.18, Y87G2A.1, Y59A8B.24, W05F2.4, M04F3.4, K11D2.4, kin-32, ZC13.1, xbp-1, lap-2, Y50D4B.2, F36A2.7, tent-5, ndk-1, hel-1, gmps-1, cap-2, arf-1, cert-1, C26D10.4, twk-17, tmem-107,
sym-4, rps-26, mtx-1, dnj-12, C48E7.6, tba-2, rab-18, pcrg-1, par-2, nhr-256, kbp-4, ints-8, eif-3.B, cank-26, acy-3, ZK622.4, K05C4.7, E04F6.6, C47B2.2, hrpk-1, unc-84, rps-24, pcm-1, kin-20, dnj-5,
zfp-3, unc-97, ubql-1, tag-294, skr-21, skr-19, pdi-3, cex-2, dhhc-10, usp-14, pqn-62, F54D5.5, sqd-1, nfm-1, maph-1.1, unc-83, mab-21, cest-16, F18H3.1, C15H9.9, wrt-3, twk-12, rsp-2, rsp-1, pqn-87,
phb-2, mdt-6, jhdm-1, him-1, fipr-21, eif-2Bgamma, dur-1, cec-1, Y57E12AL.6, Y57E12AL.1, Y52B11A.19, K07C5.3, K07C5.13, H18N23.2, F46H5.2, C06A6.2, B0250.18, spat-3, pck-1, C04B4.6, sup-37, sft-4, his-4, his-3, cnnm-2,
W01D2.3, R04E5.9, F48A11.4, mrps-7, Y57G11C.3, Y39E4B.6, Y39G10AR.11, T05A7.3, lit-1, cyn-3, cct-7, Y75B12B.11, T10B5.4, top-2, tag-243, sym-3, sucl-1, srh-17, rps-23, rps-15A, rpl-6, polh-1, odr-4, npp-3, lpr-2,
lam-1, hst-2, glb-1, eat-3, dpm-3, cnp-3, Y71G12B.35, Y102E9.5, W03F8.4, T04F8.2, F19B10.1, C33A11.2, C29F5.1, C03A3.2, lpr-3, C15A11.2, tric-1B.1, nra-2, lst-6, lst-5, lin-53, kin-4, ZK1290.5, srlf-24, nep-25,
lec-5, ZK112.4, eif-3.C, T12D8.9, F18E3.13, F18E3.12, pqn-21, ife-4, vab-10, tomm-20, swsn-3, spe-15, spas-1, snx-17, shw-1, ric-3, rab-7, prx-1, ppm-1.A, plpp-1.3, oga-1, moc-2, mex-1, mek-5, max-1,
hsf-1, gstk-1, gpa-7, fbxa-90, efl-1, ceh-40, bra-1, ZK1307.1, Y44E3A.1, W03C9.5, M01H9.3, ndab-2, F35A5.8, F17A2.13, C37A2.8, mgrn-1, B0310.1, fau-1, rpl-39, clu-1, prp-40, Y44A6C.1, C26F1.3, tns-1, swp-1,
rpl-23, gcy-31, din-1, faxc-1, T24C4.2, F54E4.3, seu-1, ncl-1, gsp-2, dnj-13, acdh-7, F54D5.9, F16B12.6, tln-1, rpl-22, ify-1, fbxc-58, aqp-7, agxt-1, abcf-2, Y24D9A.7, T27E9.2, F46C5.6, hmg-11, dpy-27,
clec-140, T05A7.6, asic-2, T28F4.1, T02G5.15, T02G5.14, zip-1, wdr-83, tmem-208, taf-3, sup-10, spr-1, snap-1, rbc-2, ran-4, osg-1, mlc-2, hint-3, gly-12, eor-2, eel-1, dhs-25, col-85, cct-6, atfs-1
